Gene set: isoliquiritigenin CTD 00001873
Species: Homo sapiens
Database: Enrichr library DSigDB
Set type: genes related to a drug: targets, kinase assay hits, perturbation signatures and literature links
Resource: http://tanlab.ucdenver.edu/DSigDB/DSigDBv1.0/

Genes (35):
CASP9 UGT1A9 CYP2C19 AHR IDH1 CASP3 KCNH2 TDP1 JUN MAPT GLS PLA2G5 RELA SMARCA2 UGT1A1 BIRC3 UGT1A7 USP1 BIRC2 PARP1 BCL2 VDR PTGS2 ATAD5 CYP4A11
UGT1A10 CYP3A4 BCL2L1 GMNN UGT1A8 AKT1 GBA1 P4HB NFKBIA SLC2A1
